familial periodic paralysis
Homo sapiens, Alliance of Genome Resources disease annotations

A metal metabolism disorder that is characterized by episodes of muscle paralysis in which the affected muscles become flaccid and the deep tendon reflexes disappear. Between the episodes the affected muscles usually work normally, and that are caused by mutations in genes involved in the sodium and calcium channels in nerve cells.

Identifier: DOID:1029
Synonyms: familial periodic paralyses; normokalemic periodic paralyses; normokalemic periodic paralysis
Parent terms: is a muscular disease; is a metal metabolism disorder
Child terms with annotated genes: hyperkalemic periodic paralysis (1); hypokalemic periodic paralysis (5)
Evidence codes: IAGP association of genotype and phenotype

Associated genes (1):
- KCNJ2 (potassium inwardly rectifying channel subfamily J member 2): implicated, IAGP PMID:12045162

Further genes annotated to more specific terms (5):
KCNE3, TUBB1, CACNA1S, SCN4A, SCNN1B
